GO0045578 negative regulation of b cell differentiation
Homo sapiens, miEAA, miRWalk GO mature

microRNAs (13):
- hsa-miR-215-5p
- hsa-miR-378a-3p
- hsa-miR-103a-3p
- hsa-miR-148b-3p
- hsa-miR-150-5p
- hsa-miR-335-5p
- hsa-miR-31-3p
- hsa-miR-192-5p
- hsa-miR-124-3p
- hsa-miR-10b-5p
- hsa-miR-9-5p
- hsa-miR-125b-5p
- hsa-miR-26b-5p
